Transcription factor: ZNF484 (zinc finger protein 484)
Species: Homo sapiens
Database: ChEA3 tissue library, hematopoietic
Content: genes co-expressed with the factor in samples of this tissue

Co-expressed genes (300):
FNDC3CP, FBXL13, GIMAP3P, CYP2G1P, RP11-258C19.4, CLCF1, RP11-322E11.1, EIF4A2P4, FTCDNL1, AC006028.11, ULBP2, VWA8, PRMT5, CTD-2510F5.6, ZNF10, RP11-403P14.1, RP11-986E7.2, ZNF542P, BPIFB4, AC006116.27, EEF1A1P41, PCNPP2, RPL26P37, CYP1A1, RP11-448N11.1,
HINT1P1, MAGEA9, REEP3, SLC8A3, ZNF19, UPF3AP2, PCNPP1, RP11-420J11.1, RFK, RPL5P26, GNRHR2P1, RPL9P5, RPS7P8, RBP5, RP11-62H7.2, TOB2, RPL12P32, TEX22, RP11-34E5.4, MSTN, CHRNA2, RPL7AP14, TIRAP, RPL17P44, RP11-133K1.1,
SCEL, CYYR1, CTB-102L5.4, RP11-465N4.2, NPM1P30, B3GALT6, AC073264.10, ATP1B1, RPL35AP21, STK38L, RP11-538P18.1, LRRC37A17P, NBPF17P, CYCSP45, MYCBP2, TM9SF2, TMEM167B, RPL12P39, MT2P1, NUDT18, LDHBP2, RP11-165N19.2, UBQLN4P1, MAPK11, RPL32P34,
NT5C1B-RDH14, KCNIP1, CTD-2194F4.2, SEPSECS, MYRFL, RP11-676M6.1, CLDN3, ALDH1A1, RP11-249C24.12, RALBP1, RP11-1118M6.2, RP11-113C12.8, RPL12P35, TPT1P6, RP11-558O12.1, NUTM2D, RP1-72A23.3, RP4-575N6.2, AF228730.13, AC010677.5, RP3-495O10.1, RP11-120J4.1, OR6R1P, QRSL1P3, MT1P3,
RP11-2G1.2, BAG5, RP11-1012A1.7, TRGV3, RP11-1396O13.22, TRIM39, RPS15AP11, TRMT112, RP11-290L7.5, RBM8B, RP11-83J16.1, AMD1, CCL4L2, MAL, HTR7P1, RPL36AP41, RP11-439M15.1, DRD3, ZNF623, KANK4, THNSL2, AC240274.1, KIAA1958, NPM1P42, RP11-374M1.7,
AC013474.4, SYT10, AP000857.2, CYP26B1, ADIPOR2, TBL1X, CALY, SLU7, F9, NCOA1, GBP6, RP11-122G18.7, HLA-DRB7, RP1-140J1.4, RPL27AP5, FBF1, RPS26P6, CTNNA3, BEX4, RPL12P12, EEF1A1P1, CDH12P4, SHTN1, IL15, EXOSC5,
MYH10, RP11-1094M14.7, FAUP1, NUDT16L1, EEF1B2P7, RPL3P10, RP5-1099D15.1, HBP1, TOB1, SDCBP2, RPL5P3, EIF1P7, PCNP, SMIM10, RP11-546B8.5, AC092155.1, PRSS3P1, RP11-8P13.1, C12orf71, SLC27A1, EFCAB14, CNTN5, EEF1A1P38, RP1-142F18.2, TSHZ2,
ANP32BP1, RP11-534L20.4, TMEM144, SERTAD2, PELI2, RP3-395C13.1, RP11-701I24.1, PLEKHB1, PIAS2, RP11-864G5.1, SRRM1P3, RP11-117N2.2, NDN, AC079112.1, RPL12P17, ATF4P4, RPL34P26, RPL7AP34, RPL21P7, KRT8P51, RPS26P47, NPM1P21, AC012493.1, AC006539.2, GBF1,
NME3, SUSD6, RP11-488L18.6, EEF1A1P7, RP11-278C7.1, RP1-232L24.4, MTMR2, TVP23BP1, RP11-157G21.2, RP11-288E14.2, RPL5P22, GSTO1, EXOC6B, PLCD1, CCDC83, GZMK, CREB3L4, DNAJC9, RP11-401L13.4, RPL7AP6, PGGHG, PRKACB, ABC12-47964100C23.1, AC069542.1, PTK6,
CCDC163, AC115115.4, GLUD2, PPP2R5C, PITPNB, PFDN4, USP54, RP11-520P18.1, RPL5P1, RSPO1, RPL5P9, RP4-633I8.3, AC092568.1, ELOA2, AC022210.2, EEF1A1P11, RP11-134G8.6, FAM111A, KRT42P, RPL15P20, COPS5, AC093642.5, ECHS1, EEF1A1P4, THAP7,
RPL5P8, RPL7AP30, IGHJ1, GPR141, CDK5RAP2, RP11-215A21.2, ITIH1, NDUFAF4P4, SIRPA, NBPF25P, USP8, BET1, RPS7P1, RALA, CHURC1, DCTN2, RP1-278E11.3, RBM33, MLLT3, RPL34P27, RBM8A, PODN, RP11-193H5.8, CYP4A22, CTD-2192J16.15,
EEF1A1P29, CH17-184J24.1, RP11-355O1.7, RP11-100N21.1, RPL3P7, ATP1A1, CLK4, RPL35P3, GLYATL1P1, NEDD8, MACC1, AC002075.4, DASS-397D15.4, PFDN1, KLF7, AC000089.3, RPL5P29, PIGR, C2orf76, RP11-353H3.1, NPM1P6, CYP21A1P, SNX13, CSNK2A2, R3HDM2
